Compound: compound 5b [PMID: 24900464]
Species: Homo sapiens
Database: Probes & Drugs

Targets (5):
- CDK2 (cyclin dependent kinase 2): biochemical pActivity 4.85
- CSNK2A1 (casein kinase 2 alpha 1): cellular pActivity 6.2
- DYRK2 (dual specificity tyrosine phosphorylation regulated kinase 2): inhibitor; biochemical pActivity 7.22
- GSK3B (glycogen synthase kinase 3 beta): inhibitor; biochemical pActivity 6.6
- HIPK2 (homeodomain interacting protein kinase 2): inhibitor; biochemical pActivity 8.52
